Organism: Mus musculus
Source: Gene Ontology annotations
Aspect: biological process
Further genes annotated only to more specific terms: 321
Evidence codes: IEA electronic annotation; IMP mutant phenotype

Genes annotated directly (4):
- Zfp212 (Zinc finger protein 212): acts upstream of or within, IMP PMID:34815492
- Glra1 (glycine receptor, alpha 1 subunit): involved in, IMP PMID:24801766
- Fkrp (fukutin related protein): acts upstream of or within, IMP PMID:30150693
- Mapda (N6-Methyl-AMP deaminase): acts upstream of or within, IMP PMID:28449374

Genes annotated directly: involved in, IEA (12):
- Ca3 (carbonic anhydrase 3)
- Nr3c1 (nuclear receptor subfamily 3, group C, member 1)
- H6pd (hexose-6-phosphate dehydrogenase (glucose 1-dehydrogenase))
- Smad3 (SMAD family member 3)
- Hcrt (hypocretin)
- Tgfbr1 (transforming growth factor, beta receptor I)
- Drd2 (dopamine receptor D2)
- Adra2a (adrenergic receptor, alpha 2a)
- Ggt1 (gamma-glutamyltransferase 1)
- Cps1 (carbamoyl-phosphate synthetase 1)
- Sigmar1 (sigma non-opioid intracellular receptor 1)
- Crh (corticotropin releasing hormone)

GO term: response to alcohol
Any process that results in a change in state or activity of a cell or an organism (in terms of movement, secretion, enzyme production, gene expression, etc.) as a result of an alcohol stimulus.
Identifier: GO:0097305
Parent terms: is a response to oxygen-containing compound
Child terms with annotated genes: response to vitamin B1 (3); response to methanol (4); response to prostaglandin E (29); response to ethanol (169); response to cycloheximide (3); response to corticosterone (24); response to cortisone (1); response to cortisol (8); response to cholesterol (26); response to indole-3-methanol (6); response to prostaglandin D (3); response to mercaptoethanol (1); cellular response to alcohol (141); response to rapamycin (8); response to camptothecin (6); response to dehydroepiandrosterone (3); response to 11-deoxycorticosterone (2); response to aldosterone (16); response to forskolin (33); response to phorbol 13-acetate 12-myristate (19)
